NONMMUG020729
Mus musculus, miEAA, NPInter precursor

microRNAs (2):
- mmu-mir-29a
- mmu-mir-208b
